# OMIM:105200

Organism: Homo sapiens
Source: DISEASES (Jensen lab), knowledge channel; confidence from 1 to 5

Genes annotated directly: confidence 4, AmyCo (15):
- EEF1A1 (eukaryotic translation elongation factor 1 alpha 1)
- LYZ (lysozyme)
- LACRT (lacritin)
- APCS (amyloid P component, serum)
- ACTB (actin beta)
- FGA (fibrinogen alpha chain)
- APOA1 (apolipoprotein A1)
- DCD (dermcidin)
- AZGP1 (alpha-2-glycoprotein 1, zinc-binding)
- SERPINA1 (serpin family A member 1)
- HBB (hemoglobin subunit beta)
- B2M (beta-2-microglobulin)
- HBZ (hemoglobin subunit zeta)
- ALB (albumin)
- TTR (transthyretin)

Identifier: OMIM:105200
